Organism: Rattus norvegicus
Source: Rat Genome Database disease ontology annotations
Evidence codes: IEP expression pattern; ISO sequence orthology

Genes annotated directly (8):
- Il1a (interleukin 1 alpha): treatment, ISO PMID:7666093; ISO PMID:8151314
- Il1b (interleukin 1 beta): treatment, ISO PMID:1331350
- Abcc2 (ATP binding cassette subfamily C member 2): susceptibility, ISO PMID:20943283
- Dpyd (dihydropyrimidine dehydrogenase): treatment, ISO PMID:19473056; ISO PMID:23064955
- Pecam1 (platelet and endothelial cell adhesion molecule 1): ISO PMID:10942385 | severity, ISO PMID:17234740
- Gstm1 (glutathione S-transferase mu 1): susceptibility, ISO PMID:19786980 | treatment, ISO PMID:20303013
- Gstt1 (glutathione S-transferase theta 1): treatment, ISO PMID:20303013
- Pf4 (platelet factor 4): treatment, IEP PMID:31863655

Further genes annotated to more specific terms (3):
Fcgr2a Fcgr3a Il10

Disease: Drug-Induced Immune Thrombocytopenia
The development of thrombocytopenia, as a result of the medicinal administration of a drug.
Identifier: DOID:9004593
Synonyms: DIIT; DITP; Drug-induced ITP; Drug-induced Thrombocytopenia; Drug-induced thrombocytopenic purpura
Parent terms: is a acquired thrombocytopenia; is a Thrombocytopenic Purpura
Child terms with annotated genes: Heparin-induced Thrombocytopenia (3)
